# GOCC_CORTICAL_ENDOPLASMIC_RETICULUM

Organism: Homo sapiens
Source: MSigDB 2026.2.Hs, GO cellular component

cortical endoplasmic reticulum

Members (7):
- ASPH (aspartate beta-hydroxylase)
- C2CD2L (C2CD2 like)
- EMD (emerin)
- OSBPL8 (oxysterol binding protein like 8)
- STIM1 (stromal interaction molecule 1)
- STIMATE (STIM activating enhancer)
- TMEM201 (transmembrane protein 201)

Exact source: GO:0032541
